Organism: Homo sapiens
Source: Harmonizome dataset GeneRIF Biological Term Annotations
Set type: biological term
Association: gene-biological term associations from literature-supported statements describing functions of genes
Measurement: association by literature curation

Genes (13):
- ABCB1 (ATP binding cassette subfamily B member 1)
- ABCC10 (ATP binding cassette subfamily C member 10)
- ADAM17 (ADAM metallopeptidase domain 17)
- AKT1 (AKT serine/threonine kinase 1)
- ATG7 (autophagy related 7)
- BIRC5 (baculoviral IAP repeat containing 5)
- CDKN1A (cyclin dependent kinase inhibitor 1A)
- CDKN1B (cyclin dependent kinase inhibitor 1B)
- GSK3B (glycogen synthase kinase 3 beta)
- JUN (Jun proto-oncogene, AP-1 transcription factor subunit)
- PTGS2 (prostaglandin-endoperoxide synthase 2)
- SRI (sorcin)
- YBX1 (Y-box binding protein 1)

Set: tetrandrine
